Organism: Xenopus tropicalis
Source: Alliance of Genome Resources disease annotations
Evidence codes: IEA electronic annotation

Associated genes (2):
- dsg1 (desmoglein 1): implicated via orthology, IEA based on Dsg3 (Mmu)
- mhc2-dab (major histocompatibility complex, class II, DA beta): implicated via orthology, IEA based on HLA-DQB1 (Hsa)

Disease: pemphigus vulgaris
A pemphigus characterized by autosomal dominant blisters and erosions on the skin and mucous membranes erosions cause by autoantibodies to intercellular cement substance.
Identifier: DOID:0060851
Synonyms: familial pemphigus vulgaris
Parent terms: is a pemphigus
